Phenotype: chemical compound excretion: abnormal (flavin)
Species: Candida albicans SC5314
Database: Candida Genome Database phenotype annotations
Parent terms: is a chemical compound excretion: abnormal

Genes whose perturbation gives this phenotype (1):
- YFH1 (ferroxidase): null, homozygous diploid, classical genetics, elevated secretion of flavins results in deep yellow culture supernatant PMID:15469520
